# dna modification

Organism: Homo sapiens
Source: Harmonizome dataset GO Biological Process Annotations 2015
Set type: biological process

The covalent alteration of one or more nucleotide sites in DNA, resulting in a change in its properties. (Gene Ontology, GO_0006304)

Genes (70):
FKBP6, BAZ2A, AICDA, TET2, PICK1, ASCC3, EXOSC5, CTCFL, APOBEC3G, MGMT, APOBEC3C, UNG, KMT2E, DNTT, TDRD9, SMARCA4, HEMK1, TDRD12, NTHL1, PIWIL4, MUTYH, EXOSC6, FTO, TRIM28, EZH2,
MTA2, DNMT1, APOBEC1, MTRR, GATAD2A, PIWIL2, ALKBH1, UHRF1, EHMT1, FOS, EXOSC4, TDRKH, CTCF, KDM1B, EHMT2, ALKBH2, DNMT3B, ATF7IP, PLD6, TDG, TET1, APOBEC3H, TDRD1, PRMT7, ZFP57,
GNAS, OGG1, APEX1, TET3, KMT2A, TDRD5, MAEL, DNMT3A, DMAP1, APOBEC2, EXOSC3, DNMT3L, ASZ1, MBD4, APOBEC3F, MPG, ATRX, ALKBH3, TRDMT1, SMUG1

Link: http://amigo.geneontology.org/amigo/term/GO:0006304
